Organism: Homo sapiens
Source: miEAA, miRWalk GO mature

microRNAs (8):
- hsa-miR-126-5p
- hsa-miR-215-5p
- hsa-miR-124-3p
- hsa-miR-335-5p
- hsa-miR-26b-5p
- hsa-miR-16-5p
- hsa-miR-192-5p
- hsa-miR-27a-3p

microRNA set: GO0050650 chondroitin sulfate proteoglycan biosynthetic process
